Organism: Drosophila melanogaster
Source: TFLink, small-scale evidence

Targets (3):
- wg (wingless): genetic interference [REDfly]; PMID 20965965, 23380635
- tup (tailup): genetic interference [REDfly]; PMID 20965965, 25209244; genetic interference [REDfly]; PMID 20965965, 25209244
- dpp (decapentaplegic): genetic interference [REDfly]; PMID 20965965, 23380635

Transcription factor: org-1 (optomotor-blind-related-gene-1)
